serine-type exopeptidase activity
Canis lupus familiaris, Gene Ontology annotations

Catalysis of the hydrolysis of a peptide bond not more than three residues from the N- or C-terminus of a polypeptide chain by a catalytic mechanism that involves a catalytic triad consisting of a serine nucleophile that is activated by a proton relay involving an acidic residue (e.g. aspartate or glutamate) and a basic residue (usually histidine).

Identifier: GO:0070008
Parent terms: is a serine-type peptidase activity; is a exopeptidase activity
Child terms with annotated genes: serine-type carboxypeptidase activity (4); tripeptidyl-peptidase activity (3)
Aspect: molecular function
Evidence codes: IEA electronic annotation

Genes annotated directly: enables, IEA (4):
DPP7, PRSS16, HPN, PRCP

Further genes annotated to more specific terms (6):
ACE, CPVL, CTSA, SCPEP1, TPP1, TPP2
